# protein N-terminal-methionine acetyltransferase activity

Organism: Arabidopsis thaliana
Source: Gene Ontology annotations
Aspect: molecular function
Evidence codes: EXP inferred from experiment; IEA electronic annotation

Catalysis of the reaction: acetyl-CoA + N-terminal L-methionyl-[protein] = CoA + H+ + N-terminal N(alpha)-acetyl-L-methionyl-[protein].

Genes annotated directly (9):
- AT1G03150 (Acyl-CoA N-acyltransferases (NAT) superfamily protein): enables, IEA
- AT1G24040 (Acyl-CoA N-acyltransferases (NAT) superfamily protein): enables, EXP PMID:32633465
- AT1G72030 (Acyl-CoA N-acyltransferases (NAT) superfamily protein): enables, EXP PMID:32633465
- AT2G06025 (Acyl-CoA N-acyltransferases (NAT) superfamily protein): enables, EXP PMID:32633465
- AT2G39000 (Acyl-CoA N-acyltransferases (NAT) superfamily protein): enables, EXP PMID:25951519; EXP PMID:32633465
- AT4G28030 (Acyl-CoA N-acyltransferases (NAT) superfamily protein): enables, EXP PMID:32633465
- AT5G16800 (Acyl-CoA N-acyltransferases (NAT) superfamily protein): enables, IEA
- ATMAK3 (Acyl-CoA N-acyltransferases (NAT) superfamily protein): enables, IEA
- NSI (nuclear shuttle interacting): enables, EXP PMID:32633465; IEA

Identifier: GO:0120518
Synonyms: peptide-methionine-alpha-N-acetyltransferase activity
Parent terms: is a protein-N-terminal amino-acid acetyltransferase activity
